vesicle lumen
Mus musculus, Gene Ontology annotations

The volume enclosed by the membrane or protein that forms a vesicle.

Identifier: GO:0031983
Parent terms: is a organelle lumen; part of vesicle
Child terms with annotated genes: cytoplasmic vesicle lumen (26); multivesicular body, internal vesicle lumen (1)
Aspect: cellular component
Evidence codes: ISO sequence orthology

Genes annotated directly (1):
- Apob (apolipoprotein B): located in, ISO

Further genes annotated to more specific terms (27):
Gip Gcg Prtn3 Igf1 Vps13a Zp3r Spaca7 Dbh Cck Ins2 Crh Spata31 Ins1 Hcrt Pcsk1 Adcyap1 Serpini1 Pdyn Egfr Ada Fasl Ghrl Pcsk2 Lcn2 Penk
Prss57 Grp
